Organism: Mus musculus
Source: miEAA, miRWalk GO mature

microRNAs (2):
- mmu-miR-324-3p
- mmu-miR-124-3p

microRNA set: GO0004550 nucleoside diphosphate kinase activity
